Organism: Mus musculus (genes given as human orthologs)
Source: Harmonizome dataset MPO Gene-Phenotype Associations
Set type: phenotype
Association: gene-phenotype associations from phenotyping studies of knockout mice
Measurement: association by various assays depending on phenotype

Genes (11):
LRP5, IGFALS, COL12A1, P2RX7, IL6ST, IRAK3, PHEX, COL1A1, EGR2, EBF2, PTPN2

Set: decreased diameter of femur
reduced width of the cross-sectional distance that extends from one lateral edge of the femur, through its center and to the opposite lateral edge (Mammalian Phenotype Ontology, MP_0008152)
Link: http://www.informatics.jax.org/searches/Phat.cgi?id=MP:0008152
